# tricellular tight junction assembly (GO:1904274)

Organism: Homo sapiens
Source: miEAA, GO Annotations indirect mature

microRNAs (29):
hsa-miR-7977 hsa-miR-548f-3p hsa-miR-548az-3p hsa-miR-548e-3p hsa-miR-483-5p hsa-miR-548ah-3p hsa-miR-1304-3p hsa-miR-548aj-3p hsa-miR-548ae-3p hsa-miR-4330 hsa-miR-4478 hsa-miR-548ar-3p hsa-miR-3674 hsa-miR-6832-5p hsa-miR-548x-3p hsa-let-7e-5p hsa-miR-3929 hsa-miR-1303 hsa-miR-548j-3p hsa-miR-6840-3p hsa-miR-4732-5p hsa-miR-548am-3p hsa-miR-548a-3p hsa-miR-6764-5p hsa-miR-1915-3p
hsa-miR-4307 hsa-miR-335-5p hsa-miR-548aq-3p hsa-miR-4726-3p
